Organism: Homo sapiens
Source: miEAA, miRPathDB GO Biological process mature

microRNAs (1):
hsa-miR-193b-3p

microRNA set: female meiosis chromosome separation
